DG(22:0/0:0/20:1n9)
Homo sapiens, Harmonizome dataset HMDB Metabolites of Enzymes

Link: http://www.hmdb.ca/metabolites/HMDB56093
Set type: metabolite
Association: protein-metabolite associations by manual literature curation
Measurement: association by literature curation

Genes (108):
TNS2, PRKD3, CEL, PGS1, RAPGEF2, CDS2, PNLIP, VAV2, PLCB4, MOGAT1, DGAT1, TRPC3, PNPLA2, KSR2, RASGRP4, PRKCI, DEF8, PLCD1, ROCK1, DGKK, MYO9B, PLCG2, ARHGEF2, DGKQ, RASGRP2,
PLCB2, PRKCQ, PRKCZ, AWAT2, PRKCE, RASSF1, PLCH1, STAC3, KSR1, PRKCG, PLCH2, DGKB, AGK, ARHGAP45, CDC42BPB, PRKCA, PNLIPRP3, ARAF, TRPC6, DGKE, TRPC7, ARHGAP29, CHPT1, BRAF, PLCG1,
GAL3ST1, GMIP, PLPP2, DGAT2, PLEKHM3, PLCD4, PITPNM1, AWAT1, SGMS2, UNC13B, PLEKHM1, DGKA, VAV3, PLCB3, PRKD1, UNC13C, UNC13A, MOGAT3, PRKD2, PRKCH, DGKG, PRKCD, PNPLA3, RASGRP1, DAGLB,
LIPG, DGKH, PLCD3, PLCE1, PLPP3, DGKD, DGKI, ROCK2, PRKCB, PLCZ1, PCYT1A, PNLIPRP2, CDS1, CIT, SLC27A1, PNLIPRP1, DGAT2L6, MOGAT2, ARHGEF28, PLPP1, LIPF, LIPC, CDC42BPG, PLCB1, DAGLA,
LPL, AKAP13, PNPLA4, LIPE, CDIPT, SGMS1, RAF1, CDC42BPA
